Organism: Homo sapiens
Source: LncTarD

Negatively regulated targets (1):
- E-cadherin: Salivary gland adenoid cystic carcinoma, interact with protein, cell migration(+);cell invasion(+);epithelial to mesenchymal transition(+); PMID 32098781

Regulator (lncRNA or gene): MRPL23-AS1 (MRPL23 antisense RNA 1)
